Organism: Rattus norvegicus
Source: Rat Genome Database disease ontology annotations
Evidence codes: ISO sequence orthology

Genes annotated directly (5):
- Il1b (interleukin 1 beta): treatment, ISO PMID:30615126
- Ido1 (indoleamine 2,3-dioxygenase 1): treatment, ISO PMID:30615126
- Egf (epidermal growth factor): treatment, ISO PMID:30615126
- Il12b (interleukin 12B): treatment, ISO PMID:30615126
- Il10 (interleukin 10): treatment, ISO PMID:30615126

Disease: shigellosis
A primary bacterial infectious disease that results in infection located in epithelium of colon, has material basis in Shigella boydii, has material basis in Shigella dysenteriae, has material basis in Shigella flexneri, or has material basis in Shigella sonnei, which produce toxins that can attack the lining of the large intestine, causing swelling, ulcers on the intestinal wall, and bloody diarrhea. The bacteria are transmitted by ingestion of food and water contaminated with feces.
Identifier: DOID:12385
Synonyms: bacillary dysentery; Dysentery, Shigella dysenteriae type 1; Shiga bacillus Dysentery; Shigella boydii dysenteries; Shigella boydii Dysentery; Shigella boydii infectious disease
Parent terms: is a primary bacterial infectious disease; is a dysentery; is a colonic disease; is a Enterobacteriaceae Infections
